hydrolase activity, acting on carbon-nitrogen (but not peptide) bonds
Escherichia coli K-12, Gene Ontology annotations

Catalysis of the hydrolysis of any carbon-nitrogen bond, C-N, with the exception of peptide bonds.

Identifier: GO:0016810
Parent terms: is a hydrolase activity
Child terms with annotated genes: N-acetyl-anhydromuramoyl-L-alanine amidase activity (2); hydrolase activity, acting on carbon-nitrogen (but not peptide) bonds, in linear amides (44); hydrolase activity, acting on carbon-nitrogen (but not peptide) bonds, in cyclic amides (10); hydrolase activity, acting on carbon-nitrogen (but not peptide) bonds, in linear amidines (7); hydrolase activity, acting on carbon-nitrogen (but not peptide) bonds, in cyclic amidines (15); deaminase activity (17)
Aspect: molecular function
Evidence codes: IDA direct assay; IEA electronic annotation; IMP mutant phenotype

Genes annotated directly (1):
- pgaB (poly-beta-1,6-N-acetyl-D-glucosamine N-deacetylase and beta-1,6 glycoside hydrolase): enables, IMP PMID:18359807; IDA PMID:22810235; IEA

Genes annotated directly: enables, IEA (16):
- abgA (p-aminobenzoyl-glutamate hydrolase subunit A)
- adeD (adenine deaminase)
- allB (allantoinase)
- allC (allantoate amidohydrolase)
- ampD (1,6-anhydro-N-acetylmuramoyl-L-alanine amidase)
- arnD (putative 4-deoxy-4-formamido-L-arabinose-phosphoundecaprenol deformylase ArnD)
- codA (cytosine/isoguanine deaminase)
- guaD (guanine deaminase)
- hyuA (phenylhydantoinase)
- iadA (isoaspartyl dipeptidase)
- nagA (N-acetylglucosamine-6-phosphate deacetylase)
- phnM (RPnTP hydrolase)
- rutC (3-aminoacrylate deaminase)
- ssnA (putative aminohydrolase SsnA)
- yadE (putative polysaccharide deacetylase lipoprotein YadE)
- yahJ (amidohydrolase family protein YahJ)

Further genes annotated to more specific terms (69):
nadE folE astA speB astB def flgJ pyrG cobB ribA glsB yieK argE purU ansB cheB pncC yajL hisI yafV nagB yhbO cdd rutB yaiS
pyrC carA puuD ansA dapE amiD hinT pncA lpxC hisH add amiA tadA pxpC iaaA astE tdcF amiB bax pxpA hiuH folD amiC allE dacA
purH hchA abgB mpaA gss ygeY dcd chbG yjgH agaI rutD yqfB pxpB dacD ridA glsA ribD yfiH ampC
